# GOBP_MALE_GENITALIA_DEVELOPMENT

Organism: Homo sapiens
Source: MSigDB 2026.2.Hs, GO biological process

male genitalia development

Members (7):
HSD17B3, LHCGR, SHH, SRD5A1, SRD5A2, TBX3, WT1

Exact source: GO:0030539
